# SOX17

Organism: Homo sapiens
Source: miEAA, miRTarBase mature

microRNAs (22):
hsa-miR-1287-5p hsa-miR-134-5p hsa-miR-151a-5p hsa-miR-200a-5p hsa-miR-200b-5p hsa-miR-2113 hsa-miR-3118 hsa-miR-3135b hsa-miR-3164 hsa-miR-335-5p hsa-miR-4482-3p hsa-miR-4691-5p hsa-miR-5010-3p hsa-miR-5695 hsa-miR-6079 hsa-miR-671-5p hsa-miR-6792-3p hsa-miR-6808-3p hsa-miR-6820-3p hsa-miR-6828-5p hsa-miR-7159-3p hsa-miR-758-3p
